Organism: Methylotuvimicrobium buryatense 5GB1
Source: iModulonDB, dataset modulome
Method: independent component analysis of an RNA expression compendium
Expression variance explained: 4.61%

Member genes:
- mmoX (EQU24_RS05885): methane monooxygenase [Coenzyme transport and metabolism]
- mmoY (EQU24_RS05890): methane monooxygenase [Coenzyme transport and metabolism]
- mmoB (EQU24_RS05895): methane monooxygenase [Energy production and conversion]
- mmoZ (EQU24_RS05900): hypothetical protein [Coenzyme transport and metabolism]
- mmoD (EQU24_RS05905): soluble methane monooxygenase-binding protein MmoD
- mmoC (EQU24_RS05910): 2Fe-2S iron-sulfur cluster binding domain-containing protein [Energy production and conversion]
- EQU24_RS05915: BLUF domain-containing protein [Function unknown]
- EQU24_RS05920: hypothetical protein
- mmoG (EQU24_RS05925): likely chaperone for smmo [Post-translational modification, protein turnover, and chaperones]

iModulon: 27 iModulon
Category: Uncharacterized
